Organism: Mus musculus
Source: miEAA, miRWalk GO mature

microRNAs (9):
mmu-miR-26a-5p, mmu-miR-425-5p, mmu-miR-301b-3p, mmu-miR-223-3p, mmu-miR-9-5p, mmu-miR-758-3p, mmu-miR-33-5p, mmu-miR-340-5p, mmu-miR-17-5p

microRNA set: GO0032488 cdc42 protein signal transduction
